NONHSAG006912
Homo sapiens, miEAA, NPInter mature

microRNAs (82):
hsa-miR-520a-5p hsa-miR-16-1-3p hsa-miR-92b-3p hsa-miR-367-3p hsa-miR-129-5p hsa-miR-28-3p hsa-miR-340-5p hsa-miR-3139 hsa-miR-429 hsa-miR-362-5p hsa-miR-372-3p hsa-miR-526b-3p hsa-miR-5590-3p hsa-miR-20b-3p hsa-miR-6866-3p hsa-miR-670-5p hsa-miR-488-3p hsa-miR-200a-5p hsa-miR-876-5p hsa-miR-374a-3p hsa-miR-329-3p hsa-miR-363-5p hsa-miR-330-3p hsa-miR-377-3p hsa-miR-346
hsa-miR-93-3p hsa-miR-4782-5p hsa-miR-582-3p hsa-miR-4735-5p hsa-miR-520d-5p hsa-miR-708-3p hsa-miR-384 hsa-miR-92a-1-5p hsa-miR-302b-3p hsa-miR-302d-3p hsa-miR-196b-3p hsa-miR-214-5p hsa-miR-3666 hsa-miR-219a-5p hsa-miR-301a-3p hsa-miR-3167 hsa-miR-302a-3p hsa-miR-200c-3p hsa-miR-144-3p hsa-miR-302e hsa-miR-519d-3p hsa-miR-19b-1-5p hsa-miR-373-3p hsa-miR-520b-3p hsa-miR-379-3p
hsa-miR-199a-5p hsa-miR-141-3p hsa-miR-369-3p hsa-miR-760 hsa-miR-15b-5p hsa-miR-200b-5p hsa-miR-3129-5p hsa-miR-500b-5p hsa-miR-25-3p hsa-miR-374b-3p hsa-miR-142-3p hsa-miR-501-3p hsa-miR-133b hsa-miR-410-3p hsa-miR-520c-3p hsa-miR-106a-3p hsa-miR-129-2-3p hsa-miR-218-1-3p hsa-miR-188-3p hsa-miR-543 hsa-miR-3681-3p hsa-miR-195-3p hsa-miR-4458 hsa-miR-199b-5p hsa-miR-216a-3p
hsa-miR-3529-5p hsa-miR-502-5p hsa-miR-106b-3p hsa-miR-4500 hsa-miR-301b-3p hsa-miR-342-3p hsa-miR-520e-3p
